# Fallopian Tubes

Organism: Homo sapiens
Source: miEAA, miRWalk Organs mature

microRNAs (1):
hsa-miR-182-5p
